Set: PMC7581685 F2
Species: Homo sapiens
Database: Enrichr library PFOCR Pathways 2023
Study: PMC7581685
Set type: genes read from a pathway figure of a published paper
Resource: https://pfocr.wikipathways.org/

Genes (19):
- IFNAR1 (interferon alpha and beta receptor subunit 1)
- IFNAR2 (interferon alpha and beta receptor subunit 2)
- IK (IK cytokine)
- IRF3 (interferon regulatory factor 3)
- IRF7 (interferon regulatory factor 7)
- IRF9 (interferon regulatory factor 9)
- JAK1 (Janus kinase 1)
- MAVS (mitochondrial antiviral signaling protein)
- MYD88 (MYD88 innate immune signal transduction adaptor)
- STAT1 (signal transducer and activator of transcription 1)
- STAT2 (signal transducer and activator of transcription 2)
- TANK (TRAF family member associated NFKB activator)
- TBK1 (TANK binding kinase 1)
- TLR3 (toll like receptor 3)
- TLR7 (toll like receptor 7)
- TLR8 (toll like receptor 8)
- TRAF3 (TNF receptor associated factor 3)
- TRAF6 (TNF receptor associated factor 6)
- TYK2 (tyrosine kinase 2)
